Transcription factor: Tbx21 (T-box 21) (part 1 of 4)
Species: Mus musculus
Database: UniBind robust binding sites
Method: ChIP-seq peaks with a well-placed motif match, within 1000 bases of a transcription start site; from most of the collection's experiments

Genes with a site, most supported first (10983):
Cops5 Cspp1 Eloc D030040B21Rik Zap70 Gm37707 Il18r1 AI597479 Tgfbrap1 Bzw1 Creb1 Bard1 Arpc2 Stk11ip Mir8096 Ube2f Stk25 Gm28536 D2hgdh ENSMUSG00000103348 Elk4 Rabif Rgs18 Pogk Opn3
Chml Acbd3 Cnih4 Mtrf1l Zc3h12d Stx11 Gm37299 Bclaf1 ENSMUSG00000069713 ENSMUSG00000037535 Rps12 Gm23130 Samd3 Rwdd1 Gm31992 Gtf3c6 ENSMUSG00000065870 Snord3a Afg1l Gm48671 Prep Asf1a Serinc1 Ddx21 Gm47257
Cabcoco1 Pcnt Agpat3 Gm47992 Rrp1 Arhgap45 Polr2e Tcf3 Csnk1g2 Sf3a2 Plekhj1 Thop1 Pip5k1c Fzr1 Ncln Actr6 Atp2b1 Ccdc59 Mettl25 Osbpl8 Krr1 Cpsf6 Ifngas1 Xpot Tsfm
Coq10a Ewsr1 Rhbdd3 Gm11998 Npm1 Dock2 Mir7671 Gid4 Atpaf2 Tmem11 Senp3 Tnfsf13os Gm57849 Unc119 Taf15 Cltc Spag9 Lrrc59 Cdk12 Zpbp2 Msl1 Stat3 Rpl27 Gm11714 Amz2
Fads6 Tmc8 Usp36 Rptor Slc38a10 ENSMUSG00000085636 Mrpl12 Alyref Anapc11 Gm26520 Cpsf3 Gm25821 Adam17 Gm49586 ENSMUSG00000113669 Dld Bzw2 Ankmy2 Ifrd1 Gm7008 Mir1938 Ralgapa1 ENSMUSG00000046747 ENSMUSG00000092949 Mia2
Pigh Rbm25 Acot2 Dlst Nek9 Cipc Cpsf2 Ndufb1 Btbd7 Gm47672 Rcor1 Mark3 2810029C07Rik Ighv9-4 ENSMUSG00000102502 Cmah ENSMUSG00000084788 Fars2 Lyrm4 Tmem170b Nup153 Cenpp Nol8 Nsd1 Hnrnpk
Rmi1 Ctla2b Gm49392 Ptdss1 Mterf3 Srd5a1 Nsun2 Lysmd3 Zfyve16 A630019I02Rik Il6st ENSMUSG00000114586 Ndst2 Anxa11 Arf4 ENSMUSG00000090861 Pde12 ENSMUSG00000096052 Mir7672 Uqcc5 Bap1 Phf7 Timm23 Parg Psmc6
Ap5m1 Exoc5 Pip4p1 Tox4 Rab2b Gm26328 Micu2 ENSMUSG00000097303 Nup58 Mtmr6 Ints6 Bnip3l Commd6 Cln5 Ext1 Myc Chrac1 Ptk2 Gm49066 Slc39a4 ENSMUSG00000088219 Rpl3 ENSMUSG00000105167 Mrtfa 4930483J18Rik
Cyb5r3 Gm49463 Siral2 Dennd6b Chkb ENSMUSG00000079242 Gm44502 Arid2 Atf1 Dazap2 ENSMUSG00000097093 Soat2 Aaas Gm36246 Nmral1 Eef2kmt Txndc11 Gspt1 Mir1945 Marf1 Mir484 Prkdc Mcm4 Klhl6 Abcf3
Gm15760 Eif4a2 Gm31814 Gtpbp8 Plcxd2 1700022E09Rik Runx1 Chaf1b Scaf8 Gm21926 Synj2 Mrpl18 Tcp1 Wtap Wdr27 1600012H06Rik Psmb1 Lnpep Hcfc1r1 Thoc6 9530082P21Rik Rnps1 D330041H03Rik Mlst8 Ift140
Cramp1 Ciao3 Cuta Wdr4 Gm50103 Cyp4f41-ps Zfp472 Vegfa Mocs1 Gm20540 Hdgfl2 Sema6b Uhrf1 Ppp4r1 Calm2 Crem Gm6225 Ccny Esco1 Sap130 Pura Dtwd2 Gm16283 Ptpn2 Tesmin
Gm2141 Ehbp1l1 Gm16538 ENSMUSG00000043488 Neat1 ENSMUSG00000098974 ENSMUSG00000098986 Rasgrp2 Otub1 Mark2 ENSMUSG00000118280 Nxf1 Fth1 Gm45116 Smc5 Cstf2t Taf5 Gm19557 Mxi1 ENSMUSG00000097636 Gm36932 Il15ra Tmem250 Gle1 Kyat1
Miga2 BC005624 Usp20 Bbln Psmb7 Arl6ip6 Prpf40a Gpd2 ENSMUSG00000054181 Dhrs9 Gorasp2 Gm26558 Atf2 P2rx3 Madd Nat10 Duoxa2 Duox2 Gabpb1 ENSMUSG00000098024 Zc3h6 Gm10762 Slc20a1 Gm56350 Idh3b
Pxmp4 Zfp341 ENSMUSG00000097602 Phf20 Top1 Serinc3 0610039K10Rik Zfp335 Zfp335os Elmo2 Rab22a Ppp4r1l-ps Pde7a Pik3ca Zfp639 Ttc14 Naa15 Rab33b Gm38160 Tsc22d2 Dhx36 ENSMUSG00000103905 Ccnl1 Gm37305 Map9
Prcc Gpatch4 Pygo2 S100a3 Mrpl9 Oaz3 Vps72 Csde1 Ddx20 Atxn7l2 Ap1ar Gm43653 Ppp3ca H2az1 ENSMUSG00000105676 Gtf2b Cryz Tyw3 Plekhf2 ENSMUSG00000083872 Mdn1 ENSMUSG00000081592 Aptx Vcp Atosb
Polr1e Slc25a51 Col15a1 Rad23b Mysm1 ENSMUSG00000086251 Itgb3bp Tmem59 Tceanc2 Scp2 Foxj3 Frg2f1 Cap1 Meaf6 Gm12932 Mrps15 Psmb2 Ythdf2 Sesn2 Eya3 Fam76a Fgr Cep85 Eloa Kdm1a
Pink1 ENSMUSG00000098364 ENSMUSG00000092909 Gm52956 Ubr4 Slc35e2 Fndc10 Pex1 Rbm48 Cyp51 Sri Yes1 Nelfa Tbc1d14 Lias Rpl9 Pds5a Txk Ppat Paics Ythdc1 G3bp2 Nudt9 Gm43545 1700028K03Rik
Srrd Hps4 Selplg Rplp0 Suds3 Taok3 Spring1 Rnft2 Ddx54 Rita1 Ppp1cc Snrnp35 Aacs Limk1 Abhd11 Mlxipl Tbl2 Por Epo Gnb2 Pilrb1 ENSMUSG00000106478 Mblac1 Brat1 Pdap1
Bud31 Gm15409 ENSMUSG00000108207 Pds5b Tes Gm15473 Trbv1 Gm38276 Gm25283 Lrrc61 Spmip4 Herc3 Rmnd5a ENSMUSG00000079511 Ccdc142 Dguok Snrpg Tpra1 Zxdc Foxp1 Ppp4r2 Fbxl14 Ninj2 Zfp384 Tigar
Etv6 Selenow Inafm1 Opa3 Clptm1 Kcnn4 Irgq Gm53033 Rasgrp4 Cyth2 Gm45444 Mctp2 Agbl1 ENSMUSG00000109383 Mrpl48 Rab6a Btbd10 Thumpd1 Cog7 Gm44987 Nsmce1 Rabep2 Atxn2l Cln3 Apobr
Ypel3 ENSMUSG00000055323 Maz Srcap 1700008J07Rik Eef1akmt2 Tssc4 Irs2 Golga7 Gm45412 Plekha2 ENSMUSG00000110148 Nsd3 Ddhd2 Gm17484 Gm29243 Zfp866 Atp13a1 Gatad2a Arrdc2 Cherp Slc35e1 Brme1 Cc2d1a Best2
Nup93 Got2 Matcap1 ENSMUSG00000110611 Gfod2 Sntb2 Ist1 Zfp821 Mir7687 Banp Gm27011 Piezo1 Cdt1 Tsnax Gm10717 Birc3 Gm17571 ENSMUSG00000111097 Zfp317 Zfp560 ENSMUSG00000110910 Pin1 Ccdc15 Hinfp Gm5617
Rbm7 Npat Atm Dnaja4 Neil1 Scamp5 Edc3 Arih1 Aagab Iqch Clpx Snx1 Usp3 Mindy2 Gm10642 Gm27186 C78334 Stag1 Manf ENSMUSG00000090207 Ip6k1 4930535L15Rik Klhdc8b Qars1 Kif9
Klhl18 Cnot10 Cmtm6 Azi2 Sec22c Exosc7 Zdhhc3 Ccdc22 Gm36995 ENSMUSG00000093217 Septin6 Htatsf1 Mrpl15 Lypla1 Gm37988 Tcea1 Atp6v1h Rb1cc1 ENSMUSG00000090031 Pcmtd1 ENSMUSG00000097797 Rrs1 Mybl1 Vcpip1 Gm39590
Sgk3 Snhg6 Arfgef1 Slco5a1 Prdm14 Tram1 Lactb2 Terf1 Rpl7 Rdh10 Gm28095 Gm7568 Stau2 Ube2w Gm38342 Ly96 Mcm3 Paqr8 6720483E21Rik Tram2 Gm28287 B3gat2 Smap1 Sdhaf4 ENSMUSG00000102495
Lmbrd1 Phf3 Ptp4a1 Prim2 1700001G17Rik Bag2 Zfp451 Dst Mir5103 ENSMUSG00000102336 Imp4 Vma22 ENSMUSG00000101223 Amer3 ENSMUSG00000045815 Arhgef4 Smim39 Fam168b Plekhb2 Hs6st1 Kansl3 Cnnm4 Cnnm3 Ankrd39 Cox5b
Actr1b Tmem131 Inpp4a ENSMUSG00000102231 Unc50 Coa5 Mgat4a ENSMUSG00000089767 ENSMUSG00000102650 Cracdl Tsga10 Gm26805 Lipt1 Mrpl30 Mitd1 Eif5b Txndc9 Rev1 Aff3 Chst10 Npas2 Rpl31 Tbc1d8 Cnot11 Rnf149
Map4k4 Il1rl2 Il18rap Slc9a4 Gm35801 ENSMUSG00000102676 Slc9a2 Slc67a2 Mrps9 Gpr45 Fhl2 ENSMUSG00000099576 Nck2 Uxs1 Gm26352 Tpp2 Tex30 Poglut2 Bivm Ercc5 Wdr75 Gm28151 Slc39a10 Tmeff2 Nabp1
Gm17767 Stat4 Gm28177 Gls Nab1 Mfsd6 Inpp1 Hibch Ormdl1 Pms1 Gm28778 Osgepl1 Asnsd1 Gm28551 Asdurf Dnah7a Stk17b Gm37863 Ccdc150 Gtf3c3 Pgap1 Ankrd44 Sf3b1 Coq10b ENSMUSG00000103030
Hspd1 Hspe1 Boll 1700066M21Rik 4930558J18Rik Maip1 Tyw5 Kctd18 Sgo2a Clk1 Ndufb3 Hycc2 Gm20257 Casp8 Gm25502 Als2 Fzd7 Sumo1 Nop58 Bmpr2 Gm37977 Ica1l Nbeal1 Cyp20a1 Abi2
Raph1 Nrp2 Zdbf2 ENSMUSG00000087561 ENSMUSG00000092705 Fastkd2 Mdh1b Klf7 Ccnyl1 2810408I11Rik ENSMUSG00000102140 Fzd5 Idh1 Pikfyve Lancl1 Gm29114 Ikzf2 Mreg ENSMUSG00000094655 ENSMUSG00000093843 Tmem169 Pecr Xrcc5 Rpl37a Tns1
Rufy4 Pnkd Ctdsp1 Cnot9 Usp37 Zfp142 Bcs1l Rnf25 Stk36 Ttll4 Prkag3 Cnppd1 Retreg2 Zfand2b Ankzf1 Atg9a Glb1l Stk16 Tuba4a Dnajb2 Resp18 Dnpep Chpf Tmem198 Obsl1
Acsl3 Utp14b Scg2 Wdfy1 ENSMUSG00000104497 Serpine2 Cul3 ENSMUSG00000102721 Dock10 Rhbdd1 Mff ENSMUSG00000097564 Agfg1 ENSMUSG00000093782 Trip12 Fbxo36 Cab39 Itm2c Gm28884 Spata3 Psmd1 Armc9 Nmur1 Ptma Cops7b
Dis3l2 Ngef Atg16l1 Dgkd Usp40 Hjurp Arl4c Cops8 Lrrfip1 Ramp1 Scly Erfe Ilkap Hes6 Per2 Ift54 Asb1 Hdac4 Ndufa10 Cops9 Otos Gpc1 Rnpepl1 5033417F24Rik Capn10
Mterf4 Gm28535 Pask Ppp1r7 Hdlbp Septin2 Sept2 Thap4 Atg4b Dtymk Ing5 Fam174a St8sia4 Macir Gin1 Ppip5k2 Pam Gm28404 Tnfrsf11a Gm37779 Zcchc2 Gm7160 Phlpp1 Gm20753 ENSMUSG00000100247
Bcl2 Vps4b Tsn Nifk Clasp1 Rnu4atac ENSMUSG00000107722 Ralb Gm27184 Tmem185b Tmem177 Tmem37 Steap3 Ddx18 Actr3 Slc35f5 Mgat5 Gm37772 Tmem163 Ccnt2 2900009J06Rik Rab3gap1 Zranb3 R3hdm1 Ubxn4
Mcm6 Cxcr4 Pfkfb2 Gm29427 Yod1 Il24 Mapkapk2 Dyrk3 Eif2d Ikbke Gm37954 ENSMUSG00000099959 Rab7b Slc41a1 Rab29 Nucks1 Slc45a3 Gm29103 Lemd1 Blacat1 Nuak2 F730311O21Rik Mdm4 Gm29257 Ppp1r15b
Gm26616 Snrpe Zbed6 Zc3h11a Atp2b4 Optc Btg2 Chit1 Tmem183a Cyb5r1 Adipor1 Klhl12 Gm37935 ENSMUSG00000096712 Kdm5b Ppp1r12b Ube2t Lgr6 Ptpn7 Arl8a Gm26642 Elf3 Ipo9 Csrp1 Phlda3
Tmem9 Ascl5 Inava Gm37552 Gm26781 Camsap2 Ddx59 9230116N13Rik Zfp281 Platr23 Gm24086 ENSMUSG00000097448 Gm4258 Gm28556 Nek7 Lhx9 2310009B15Rik Dennd1b Gm37045 Gm34816 Zbtb41 Aspm Cdc73 Glrx2 Uchl5
Ro60 Gm29170 Rgs2 Ivns1abp ENSMUSG00000100954 Swt1 Trmt1l Rnf2 Niban1 Edem3 2810414N06Rik 1700025G04Rik Tsen15 Colgalt2 Rgl1 Arpc5 Lamc2 Gm38009 ENSMUSG00000079138 Lamc1 Gm46246 Shcbp1l Dhx9 Rgs16 Rnasel
C230024C17Rik Gm9530 Ier5 Stx6 Xpr1 Qsox1 Cep350 ENSMUSG00000102833 Tor1aip1 Tor1aip2 Tdrd5 ENSMUSG00000103705 Axdnd1 Gm37648 Soat1 Ralgps2 ENSMUSG00000101905 ENSMUSG00000049881 Rasal2 Cryzl2 Cop1 Mrps14 Rabgap1l Gm24988 Rc3h1
Zbtb37 Gas5 Gm26224 Gm22357 Gm22489 Cenpl Dars2 Klhl20 Gm37638 Suco Vamp4 Prrc2c Gorab Kifap3 Scyl3 Mettl18 Firrm Sell Slc19a2 Ccdc181 Nme7 Blzf1 Atp1b1 Gm32569 Xcl1
4930568G15Rik Tiprl Mpc2 Dcaf6 Mpzl1 ENSMUSG00000103242 Creg1 Gm16565 ENSMUSG00000102363 Gm37856 Pou2f1 Gm26665 Tada1 Fam78b Gm16701 Gm37982 Uck2 ENSMUSG00000102909 Tmco1 Aldh9a1 Mgst3 Nuf2 Hsd17b7 3110045C21Rik Uap1
Gm37748 Uhmk1 4930500M09Rik Gm6345 Nos1ap Dusp12 Gm26620 ENSMUSG00000099119 Cfap126 Mpz Sdhc Pcp4l1 Tomm40l B4galt3 Usp21 Ufc1 Pfdn2 Nit1 Usf1 F11r Gm9765 Cd244a Ly9 Slamf7 Cd84
Vangl2 Dcaf8 Pea15a Pigm Gm37145 ENSMUSG00000104351 Cfap45 Dusp23 Mndal Rgs7 Fh1 Kmo Sdccag8 Cep170 Akt3 Gm26801 Zbtb18 Adss2 4930527J03Rik Cox20 ENSMUSG00000086350 Hnrnpu Tfb2m Cnst Sccpdh
Ahctf1 ENSMUSG00000073486 Cdc42bpa Coq8a Stum Parp1 Lin9 Mixl1 Gm38293 H3f3a H3f3aos Sde2 Pycr2 Tmem63a Gm36961 Ephx1 Gm37431 Nvl Lbr Gm5533 Srp9 Degs1 Fbxo28 Trp53bp2 ENSMUSG00000073482
Susd4 Disp1 Aida Brox Mia3 Taf1a Mtarc2 Rab3gap2 Iars2 Gm37785 Eprs1 ENSMUSG00000097261 Rrp15 ENSMUSG00000097784 Kctd3 Cenpf Angel2 Vash2 Atf3 D730003I15Rik Nenf Pacc1 Ints7 Dtl Lpgat1
Nek2 Gm38037 Slc30a1 1700034H15Rik ENSMUSG00000097416 Traf5 Gm26879 Rcor3 Gm10516 Gm37055 Kcnh1 ENSMUSG00000094131 Hhat Sertad4 Gm15867 Utp25 Irf6 A130010J15Rik Traf3ip3 Lamb3 A330023F24Rik Gm16897 Cd46 Cr1l Cr2
ENSMUSG00000099208 Mthfd1l Akap12 Zbtb2 Rmnd1 Dcph1 Fbxo5 Cnksr3 Gm21321 Ulbp1 Lrp11 Pcmt1 Lats1 Katna1 Ppil4 Ginm1 Tab2 Sash1 Stxbp5 ENSMUSG00000112146 Rab32 Fbxo30 ENSMUSG00000097007 Epm2a Utrn
Plagl1 Ltv1 Phactr2 Adat2 Pex3 Aig1 ENSMUSG00000019865 Vta1 Txlnb Gm20655 Heca Abracl Reps1 Ect2l Nhsl1 Arfgef3 Gm32926 Perp Tnfaip3 Gm48546 Gm48563 Ifngr1 ENSMUSG00000110958 Slc35d3 Pex7
Map3k5 Map7 Ahi1 Gm48189 Myb Gm33728 Hbs1l Sgk1 E030030I06Rik ENSMUSG00000097352 Gm10825 Tbpl1 LOC139637970 Stx7 Tmem200a ENSMUSG00000088978 L3mbtl3 Arhgap18 Echdc1 ENSMUSG00000110830 Rnf146 Gm30698 Cenpw Trmt11 Hint3
Ncoa7 Hey2 Gm48045 Calhm6 Tspyl1 Tspyl4 Nt5dc1 Hdac2 ENSMUSG00000097742 Tube1 Fam229b Fyn Rev3l Traf3ip2os1 Mfsd4b3-ps Slc60a2a Slc16a10 Amd1 Cdk19 ENSMUSG00000038491 Zbtb24 Mical1 Smpd2 Ppil6 Cd164
Cep57l1 Sesn1 Foxo3 Snx3 Ostm1 Sec63 Gm48670 Bend3 Mtres1 Cd24a Qrsl1 Rtn4ip1 Crybg1 ENSMUSG00000075162 Atg5 Prdm1 Hace1 Ascc3 Gopc Gm47580 Nus1 Mcm9 Man1a Gm16998 Hsf2
4930467K11Rik Smpdl3a LOC100504180 Gcc2 Lims1 Ranbp2 Ccdc138 Edar Sh3rf3 ENSMUSG00000055958 Septin10 Sowahc P4ha1 Mcu ENSMUSG00000071280 Micu1 ENSMUSG00000094824 Anapc16 Ascc1 Chst3 Psap Vsir Slc29a3 Unc5b Sgpl1
Tbata Pald1 Eif4ebp2 Lrrc20 Ppa1 Sar1a ENSMUSG00000112581 Tysnd1 Tspan15 Hk1 Hk1os Supv3l1 4930507D05Rik Vps26a Kifbp ENSMUSG00000105203 Ddx50 Stox1 Slc25a16 ENSMUSG00000088674 Dna2 Rufy2 Hnrnph3 Pbld2 Herc4
ENSMUSG00000045391 Sirt1 Dnajc12 Ctnna3 1110002J07Rik Gm26576 Reep3 Jmjd1c Nrbf2 Gm32255 Ado ENSMUSG00000112619 Zfp365 Rtkn2 Rhobtb1 A930033H14Rik Cdk1 Ccdc6 Tfam Ube2d1 Cisd1 Ipmk Zwint Gnaz Rab36
Specc1l Adora2a Snrpd3 Gucd1 ENSMUSG00000055872 Cabin1 Ddt Mif Derl3 Smarcb1 Mmp11 Chchd10 Zfp280b Prmt2 Dip2a LOC139637955 Mcm3ap Ybey Pcbp3 Slc19a1 Pofut2 Gm10941 Adarb1 ENSMUSG00000112818 Slx9
Itgb2 Sumo3 Gm49325 Ube2g2 Cfap410 Aire Icosl Gatd3a Trappc10 ENSMUSG00000112641 Pdxk Hacl2 Plpp2 Mier2 C2cd4c Cdc34 Bsg Gm25794 Polrmt Rnf126 Palm Ptbp1 E130317F20Rik Med16 ENSMUSG00000095023
Kiss1r R3hdm4 Arid3a Tmem259 Abca7 Gpx4 Sbno2 Stk11 Cbarp Atp5f1d Midn Cirbp Fam174c Efna2 Pwwp3a Ndufs7 Dazap1 Rps15 Apc2 2310011J03Rik Pcsk4 Reep6 Mex3d Mbd3 Uqcr11
Onecut3 ENSMUSG00000104429 Atp8b3 Klf16 Adat3 Scamp4 Mknk2 Ap3d1 Dot1l Oaz1 Sppl2b Lsm7 Tmprss9 Timm13 Lmnb2 Gadd45b ENSMUSG00000083808 Gng7 Slc39a3 Map2k2 Zbtb7a Pias4 Eef2 Dapk3 ENSMUSG00000053603
Atcay Zfr2 Matk Apba3 Mrpl54 ENSMUSG00000090230 Tbxa2r Hmg20b Mfsd12 Dohh Nfic Celf5 Gna11 Tle5 BC025920 Sirt6 AU041133 ENSMUSG00000112110 Zfp938 Gm4924 Uqcc6 Hcfc2 Nfyb Gm47073 Txnrd1
Gm38560 Chst11 Nopchap1 Washc4 Appl2 1500009L16Rik Nuak1 Gm47962 Tcp11l2 Polr3b ENSMUSG00000097309 Fhl4 Tmem263 Mterf2 Cry1 Abtb3 Pwp1 Ascl4 Rtcb Bpifc Fbxo7 ENSMUSG00000097692 Gm19989 1810014B01Rik Hsp90b1
Ttc41 ENSMUSG00000092686 ENSMUSG00000054027 Nup37 Parpbp Washc3 Dram1 Gnptab Arl1 Gm4925 Utp20 Gas2l3 Slc17a8 Scyl2 1500026H17Rik Bltp3b Gm47591 Ikbip Apaf1 Slc25a3 Tmpo Nedd1 Gm32468 Cdk17 Elk3
Lta4h Amdhd1 Ccdc38 Snrpf 4933408J17Rik Ntn4 Metap2 Fgd6 Vezt Gm49628 Nr2c1 Ndufa12 Tmcc3 Cep83 Cep83os Plxnc1 Socs2 5730420D15Rik Mrpl42 Ube2n Nudt4 Gm33377 Gm33543 Gm24433 Eea1
Poc1b Tmtc2 Gm15663 Ppp1r12a E2f7 Csrp2 Zdhhc17 Nap1l1 Phlda1 Glipr1 Atxn7l3b ENSMUSG00000097185 Tbc1d15 Rab21 ENSMUSG00000112301 Thap2 Zfc3h1 Kcnmb4 Kcnmb4os2 Cnot2 Gm31593 Rab3ip ENSMUSG00000112627 Cct2 Frs2
Yeats4 Gm48772 Cpm Slc35e3 Nup107 Rap1b Saxo6 Ifng Gm49751 Gm4065 Dyrk2 Gm33677 Helb Irak3 Llph Lemd3 Tbc1d30 Gns Rassf3 Gm35696 Tbk1 Kics2 Srgap1 Ppm1h Mirlet7i
ENSMUSG00000112237 Mon2 Usp15 ENSMUSG00000099088 Gm4129 Atp23 Ctdsp2 Mettl1 Eef1akmt3 Cdk4 Tspan31 A730063M14Rik Os9 B4galnt1 Slc26a10 Pip4k2c Kif5a Dctn2 Ddit3 ENSMUSG00000092384 LOC139637967 Mars1 Arhgap9 Gli1 Inhbe
R3hdm2 Stac3 Shmt2 Lrp1 ENSMUSG00000040195 ENSMUSG00000087163 Zbtb39 Prim1 Naca Ptges3 Baz2a Rbms2 Gls2 Gm52965 Spryd4 Timeless Il23a Pan2 Cnpy2 Ankrd52 ENSMUSG00000088393 Rnf41 Smarcc2 Mir8105 Myl6
Rpl41 Erbb3 Ikzf4 Gm26876 Suox Rab5b Cdk2 Pym1 Dnajc14 Tmem198b Ormdl2 Sarnp Bloc1s1 Tespa1 Sfi1 Eif4enif1 Drg1 Patz1 Limk2 Rnf185 8430429K09Rik Morc2a Tug1 Osbp2 4921536K21Rik
Dusp18 Slc35e4 Mtfp1 Sec14l2 Sf3a1 Ccdc157 Tbc1d10a Castor1 Mtmr3 Ascc2 Zmat5 Uqcr10 Nf2 Nipsnap1 Thoc5 Nefh Ap1b1 Kremen1 Znrf3 Xbp1 Mrps24 Urgcp Ube2d-ps Dbnl Pold2
Ykt6 Ddx56 Tmed4 Ogdh Zmiz2 Ppia ENSMUSG00000086839 Purb Snora9 Snhg15 Ccm2 Gm24000 ENSMUSG00000084231 Tbrg4 Tns3 Hus1 Upp1 Zpbp Ikzf1 ENSMUSG00000085652 Fignl1 Sec61g ENSMUSG00000085091 Fbxo48 Eldr
Plek Ppp3r1 C1d Etaa1 ENSMUSG00000086468 Meis1 Spred2 Rab1a Slc1a4 Sertad2 Aftph Lgalsl Gm12037 Peli1 Ugp2 Wdpcp Mdh1 Tmem17 Gm12052 Gm12053 ENSMUSG00000092626 Cct4 Fam161a ENSMUSG00000085665 Xpo1
Usp34 Ahsa2 1700030C12Rik Gm47279 Sanbr Papolg ENSMUSG00000084769 ENSMUSG00000032985 Fancl Vrk2 ENSMUSG00000068314 Pnpt1 Ppp4r3b ENSMUSG00000086725 Ccdc88a Prorsd1 ENSMUSG00000085165 Rtn4 Sptbn1 Gm8098 Acyp2 Psme4 Asb3 Erlec1 Bod1
ENSMUSG00000085772 Nsg2 Snrnp25 Mpg Nprl3 Ubtd2 Stk10 Fbxw11 Pank3 Mat2b Ccng1 Pttg1 Pwwp2a Ttc1 Adra1b Il12b Rnf145 Clint1 Lsm11 Sox30 Sft2d1rt Adam19 Nipal4 Garin3 Med7
Gm12185 Zfp62 Mgat1 Cnot6 Gfpt2 Mapk9 Rasgef1c Rnf130 Tbc1d9b Sqstm1 Mir6919 Gm26542 Maml1 Canx Hnrnph1 Rufy1 Zfp354c Grm6 Zfp2 Clk4 Msantd5l Col23a1 Phykpl Hnrnpab Nhp2
Rmnd5b N4bp3 D930048N14Rik Trappc2b Sec24a Sar1b Jade2 Gm39822 Xtbd1 Ube2b Gm12204 Cdkl3 Ppp2ca ENSMUSG00000093006 Skp1 Tcf7 Vdac1 9530068E07Rik Hspa4 Aff4 Uqcrq ENSMUSG00000049427 Sowaha ENSMUSG00000054450 Kif3a
A430108G06Rik Rad50 Irf1 Carinh Slc22a5 P4ha2 Fnip1 Rapgef6 Cdc42se2 Lyrm7 Hint1 Tnip1 Anxa6 Ccdc69 Gm2a Slc36a1os Slc36a1 G3bp1 Galnt10 Sap30l 2010001A14Rik Larp1 Cnot8 Zfp692 Zfp672
ENSMUSG00000087347 Sh3bp5l 2810021J22Rik Btnl10 H2bc26 Trim17 H2ac25 ENSMUSG00000106175 Trim11 2310058D17Rik Iba57 Guk1 Mrpl55 2610507I01Rik 2310033P09Rik ENSMUSG00000072898 Arf1 Snap47 Jmjd4 Zfp867 Mprip Flcn ENSMUSG00000087249 Cops3 Nt5m
Med9 Med9os Rasd1 Pemt Rai1 Mir6921 Srebf1 Tom1l2 Drc3 Alkbh5 Llgl1 Flii Mief2 Mir5100 Top3a Smcr8 Shmt1 Dhrs7b Natd1 Map2k3 Aldh3a2 Gm45605 Mapk7 B9d1 ENSMUSG00000060808
Epn2 Grap Sack1g Prpsap2 Ulk2 Gm12273 Specc1 Adora2b Zswim7 Ttc19 Ncor1 Pigl Cenpv Ubb ENSMUSG00000087120 Lrrc75a Mmgt2 Zfp287 Gm10428 ENSMUSG00000086674 Zfp286 Trim16 Tvp23b ENSMUSG00000086677 Hs3st3b1
Cox10 ENSMUSG00000087497 Elac2 Map2k4 Zkscan6 Tmem220 Adprm Sco1 Mir6923 Stx8 Cfap52 Gm12305 Ntn1 Myh10 Ndel1 Rpl26 Slc25a35 Pfas Ctc1 Aurkb Tmem107 Snord118 Gm12306 Vamp2 Per1
Aloxe3 Alox8 Cntrob Trappc1 Kcnab3 Rnf227 Cyb5d1 Naa38 Kdm6bos Wrap53 Atp1b2 Fxr2 Mpdu1 Mir1934 Eif4a1 Zbtb4 Spem3 Nlgn2 Tmem256 Kctd11 Dhx33 Gm22927 Aipl1 Pimreg Txndc17
4933427D14Rik Slc13a5 ENSMUSG00000086951 Smtnl2 Gm12712 Ube2g1 Zzef1 Cyb5d2 Cluh Pafah1b1 Mettl16 Mnt Tsr1 Sgsm2 Hic1 Mir132 Mir212 Ovca2 Dph1 Rpa1 Smyd4 Wdr81 Mir22hg Prpf8 Rilp
Slc43a2 Pitpna Inpp5k Crk Ywhae Liat1 Rflnb Vps53 Tlcd3a Dbil5 Gemin4 Glod4 Mrm3 Nxn Abr Gosr1 Blmh Nsrp1 Mir423 Ssh2 Git1 Trp53i13 Abhd15 Gm10392 Taok1
Nufip2 Myo18a Sez6 Phf12 Eral1 Traf4 Nek8 Tlcd1 Rab34 Proca1 Supt6 Sdf2 Bltp2 Spag5 Aldoc Pigs Sarm1 Poldip2 Vma12 Tmem97 Nlk Ccnq Lyrm9 Ksr1 Wsb1
Nf1 ENSMUSG00000070354 Evi2a Rab11fip4os1 ENSMUSG00000084969 Mir193a Utp6 Suz12 Crlf3 Atad5 Rhot1 Rhbdl3 Zfp207 Psmd11 Cdk5r1 Myo1d ENSMUSG00000081828 Cct6b Zfp830 Lig3 Gm11423 Rffl Rad51d Nle1 Unc45bos
Slfn5os Slfn8 Slfn10 Gm48467 Slfn3 Ap2b1 Wfdc21 ENSMUSG00000081342 Ddx52 Synrg Dusp14 Tada2a Acaca Aatf Mrm1 Ggnbp2 Myo19 Pigw Usp32 Appbp2 Appbp2os Ppm1d Bcas3 Brip1 Brip1os
Med13 Gm26439 Rnft1 Vmp1 Ptrh2 Dhx40 Rad51c Tex14 Tspoap1 Mks1 Scpep1 Coil Trim25 Dgke Pctp Mmd Cox11 Stxbp4 Utp18 Mbtd1 B230206L02Rik Tob1 Luc7l3 Ankrd40 Abcc3
Cacna1g Spata20 Mycbpap Rsad1 Mrpl27 Eme1 Gm11541 Pdk2 Itga3 Dlx4 Kat7 Gm11520 Slc35b1 Gm29477 Nxph3 Zfp652 Zfp652os Phospho1 Abi3 Gngt2 Ube2z Atp5mc1 ENSMUSG00000078706 Hoxb5 Hoxb4
Snx11 Cbx1 Nfe2l1 Cdk5rap3 D030028A08Rik Pnpo Sp2 Sp6 Gm11532 Mrpl10 Lrrc46 Osbpl7 Gm11574 Gm11573 Gm11572 Tbkbp1 Kpnb1 Gm11592 Mrpl45 Socs7 Srcin1 Epop ENSMUSG00000085586 ENSMUSG00000093004 Cisd3
Pcgf2 Pip4k2b Mir8102 Cwc25 Snora21 Rpl23 Lasp1 B230217C12Rik Fbxo47 Gm11630 Fbxl20 Med1 Ppp1r1b Stard3 1700003D09Rik Pgap3 Erbb2 Mien1 Gm12352 Gm25106 Ikzf3 Ormdl3 Med24 Gm12359 Casc3
Wipf2 Cdc6 Rara Gjd3 Top2a Krt10 Eif1 Hap1 Jup P3h4 Klhl10 Nt5c3b Klhl11 Odad4 Cnp Dnajc7 Nkiras2 Kat2a Hspb9 Kcnh4 Stat5b Stat5a Naglu Coasy Mlx
Psmc3ip Retreg3 Tubg1 Tubg2 Plekhh3 Ezh1 Vps25 Wnk4 Coa3 Cntd1 Becn1 Psme3 Aarsd1 Rundc1 Gm27029 Ptges3l Vat1 Rnd2 Nbr1 Brca1 Tmem106a ENSMUSG00000065251 ENSMUSG00000065944 Arl4d Dhx8
Etv4 Dusp3 Cfap97d1 Mpp3 Nags ENSMUSG00000087339 Lsm12 Hdac5 Mir8101 Tmub2 Atxn7l3 Rundc3a Slc25a39 Grn Fam171a2 Gpatch8 Gm11627 Ccdc43 Gjc1 Eftud2 Dnaaf19 Kif18b Plcd3 Acbd4 Hexim2
Spata32 Arhgap27 Rprml Nsf ENSMUSG00000106014 Cdc27 Myl4 Itgb3 Efcab3 Mettl2 Tlk2 ENSMUSG00000099681 LOC115487808 Tanc2 Cyb561 Gm9910 Kcnh6 Dcaf7 Taco1 ENSMUSG00000085255 Map3k3 Strada Ddx42 Ccdc47 Ftsj3
Psmc5 Smarcd2 Tcam1 Ern1 Snord104 Gm22711 ENSMUSG00000105884 Tex2 Pecam1 Milr1 Polg2 Ddx5 Smurf2 ENSMUSG00000099125 Kpna2 1810010H24Rik Bptf Nol11 Pitpnc1 Psmd12 Prkca Cep112 Axin2 Rgs9 ENSMUSG00000045065
Arsg Slc16a6 Wipi1 Prkar1a Fam20a Abca5 Map2k6 ENSMUSG00000087259 Sstr2 Cog1 Mtnap1 Vcf1 Cdc42ep4 Ttyh2 Cd300lf Nherf1 Grin2c Ush1g Otop2 Hid1 Kctd2 Atp5pd Armc7 Nt5c Sumo2
Nup85 Gga3 Mrps7 Mif4gd Grb2 Tmem94 Llgl2 Myo15b Recql5 Sap30bp Itgb4 Galk1 H3f3b Unk Unc13d Wbp2 Trim65 Mrpl38 Fbf1 Acox1 Ten1 Evpl Srp68 Exoc7 Foxj1
Rnf157 Ubald2 Prpsap1 Sphk1 Ube2o Rhbdf2 Cygb Prcd Snhg16 Snord1c Jmjd6 Mettl23 Mgat5b Snhg20 ENSMUSG00000088529 Mir6516 Sec14l1 Septin9 Gm11732 ENSMUSG00000054418 Tnrc6c Tmc6 6030468B19Rik Syngr2 Gm20708
Birc5 ENSMUSG00000085434 Socs3 Pgs1 Dnah17 Cyth1 Timp2 Cant1 Engase Enpp7 Cbx2 Cbx4 Ccdc40 Tbc1d16 Gaa Eif4a3 Sgsh Slc26a11 Rnf213 Endov A930037H05Rik Nptx1 Gm11762 Chmp6 Baiap2
Gm11767 Cep131 Tepsin Ndufaf8 Bahcc1 0610009L18Rik Actg1 Faap100 Nploc4 Hgs Arl16 Mcrip1 P4hb Arhgdia ENSMUSG00000102881 Pcyt2 Sirt7 Mir6936 Mafg Pycr1 ENSMUSG00000053613 Aspscr1 Cenpx Lrrc45 Rac3
Gps1 Rfng Dus1l Fasn Ccdc57 Slc16a3 Csnk1d Ogfod3 Hexd Cybc1 Narf Foxk2 Wdr45b Rab40b Fn3krp Fn3k Tbcd Qtgal Metrnl Rab10os Rab10 Asxl2 1110002L01Rik Dtnb Dnmt3a
Dnmt3aos Efr3b Dnajc27 Adcy3 Cenpo Ptrhd1 Itsn2 Gm3625 Pfn4 Fam228b Sf3b6 Wdcp Mfsd2b Ubxn2a Atad2b Hs1bp3 5033421B08Rik Pum2 Sdc1 ENSMUSG00000096940 Laptm4a Wdr35 Ttc32 Rdh14 Smc6
Gen1 Cyria Mycn Ddx1 Mir6387 Trib2 ENSMUSG00000097580 Lpin1 Ntsr2 E2f6 Rock2 Slc66a3 Pdia6 Nol10 ENSMUSG00000114024 Odc1 ENSMUSG00000113093 Gm48290 Hpcal1 Gm48398 ENSMUSG00000069755 3110053B16Rik Asap2 ENSMUSG00000062352 Iah1
Ywhaq Gm4419 Taf1b Grhl1 Klf11 Rrm2 Mboat2 2900060N12Rik Kidins220 ENSMUSG00000113774 Id2 Rsad2 Cmpk2 Rnaseh1 Adi1 Trappc12 Eipr1 Tmem18 Sh3yl1 Acp1 Cbll1 Gm29541 Slc26a4 Bcap29 Dus4l
Cog5 Prkar2b Pik3cg Gm33308 Ccdc71l Nampt Sypl1 4933406C10Rik ENSMUSG00000092931 Atxn7l1 F730043M19Rik Polr1f Twist1 Snx13 Ahr Gm48236 Tspan13 Arl4a Arl4aos Scin Dnajb9 Mir5627 Pnpla8 Gm47096 Scfd1
Strn3 Ap4s1 Hectd1 Heatr5a Dtd2 Nubpl Arhgap5 ENSMUSG00000064489 ENSMUSG00000064663 Egln3 Gm47552 Sptssa Cfl2 ENSMUSG00000113209 Mettl28 Srp54a Ppp2r3c Prorp Brms1l Mbip Foxa1 Sec23a Gemin2 Gm22973 Trappc6b
Pnn Klhl28 Togaram1 Prpf39 Fancm Gm47870 Mis18bp1 Rps29 ENSMUSG00000099021 ENSMUSG00000105788 ENSMUSG00000106279 Lrr1 Mgat2 Rpl36al 9330151L19Rik Gm49383 Pole2 Gm47545 Klhdc1 Klhdc2 Nemf ENSMUSG00000099250 ENSMUSG00000105145 ENSMUSG00000105398 Arf6
ENSMUSG00000052673 5830428M24Rik Vcpkmt Sos2 L2hgdh Dmac2l Cdkl1 Atl1 Map4k5 Sav1 Nin Pygl F730035M05Rik Trim9 ENSMUSG00000112945 Tmx1 Frmd6 ENSMUSG00000113900 Actr10 Psma3 Arid4a 3110056K07Rik Timm9 2700049A03Rik Daam1
Gpr135 Ppm1a Six4 Trmt5 Slc38a6 Cdc50b Prkch Snapc1 Rhoj Ppp2r5e Wdr89 Sgpp1 Syne2 Esr2 Mthfd1 Gm47525 ENSMUSG00000112096 Zbtb1 Hspa2 4930426I24Rik Plekhg3 Mir5135 Sptb Fntb Churc1
Rab15 Max Fut8 ENSMUSG00000112150 Pals1 Atp6v1d Eif2s1 Plek2 Tmem229b Plekhh1 Arg2 Vti1b Rdh11 Zfp36l1 ENSMUSG00000097729 Actn1 Dcaf5 Exd2 Erh Slc39a9 Gm26796 Ccdc177 Susd6 Gm47941 Srsf5
ENSMUSG00000112880 Med6 Pcnx1 Sipa1l1 Gm48242 Dpf3 Dcaf4 Psen1 Numb Riox1 Gm26571 Acot4 ENSMUSG00000113475 Acot6 Dnal1 Pnma1 Mideas Fam161b Coq6 Entpd5 Bbof1 Rnf113a2 Aldh6a1 Lin52 Ltbp2
